# Functional abnormality of male internal genitalia

Organism: Homo sapiens
Source: Human Phenotype Ontology gene annotations
Further genes annotated only to more specific terms: 305

Genes with this phenotype in their diseases (18):
- BAZ1B (bromodomain adjacent to zinc finger domain 1B): Williams syndrome (ORPHA:904, occasional)
- BUD23 (BUD23 rRNA methyltransferase and ribosome maturation factor): Williams syndrome (ORPHA:904, occasional)
- CLIP2 (CAP-Gly domain containing linker protein 2): Williams syndrome (ORPHA:904, occasional)
- DNAJC30 (DnaJ heat shock protein family (Hsp40) member C30): Williams syndrome (ORPHA:904, occasional)
- EIF4H (eukaryotic translation initiation factor 4H): Williams syndrome (ORPHA:904, occasional)
- ELN (elastin): Williams syndrome (ORPHA:904, occasional)
- FKBP6 (FKBP prolyl isomerase family member 6 (inactive)): Williams syndrome (ORPHA:904, occasional)
- GTF2I (general transcription factor IIi): Williams syndrome (ORPHA:904, occasional)
- GTF2IRD1 (GTF2I repeat domain containing 1): Williams syndrome (ORPHA:904, occasional)
- GTF2IRD2 (GTF2I repeat domain containing 2): Williams syndrome (ORPHA:904, occasional)
- LIMK1 (LIM domain kinase 1): Williams syndrome (ORPHA:904, occasional)
- METTL27 (methyltransferase like 27): Williams syndrome (ORPHA:904, occasional)
- NCF1 (neutrophil cytosolic factor 1): Williams syndrome (ORPHA:904, occasional)
- RFC2 (replication factor C subunit 2): Williams syndrome (ORPHA:904, occasional)
- STX1A (syntaxin 1A): Williams syndrome (ORPHA:904, occasional)
- TBL2 (transducin beta like 2): Williams syndrome (ORPHA:904, occasional)
- TMEM270 (transmembrane protein 270): Williams syndrome (ORPHA:904, occasional)
- VPS37D (VPS37D subunit of ESCRT-I): Williams syndrome (ORPHA:904, occasional)

Identifier: HP:0000025
Parent terms: is a Abnormal male reproductive system physiology
Child terms with annotated genes: Male hypogonadism (48); Abnormal spermatogenesis (199); Abnormal sperm physiology (128)
